medium-chain fatty acid metabolic process
Mus musculus, Gene Ontology annotations

The chemical reactions and pathways involving a medium-chain fatty acid. A medium-chain fatty acid has an aliphatic tail containing 6 to 12 carbons.

Identifier: GO:0051791
Synonyms: medium chain fatty acid metabolic process; medium chain fatty acid metabolism; medium-chain fatty acid metabolism
Parent terms: is a fatty acid metabolic process
Child terms with annotated genes: lauric acid metabolic process (8); medium-chain fatty acid biosynthetic process (5); medium-chain fatty acid catabolic process (3)
Aspect: biological process
Evidence codes: IEA electronic annotation; IMP mutant phenotype; ISO sequence orthology; ISS sequence or structural similarity

Genes annotated directly (7):
- Ces1f (carboxylesterase 1F): involved in, ISO
- Acadm (acyl-Coenzyme A dehydrogenase, medium chain): involved in, IMP PMID:18459129; IEA; ISO
- Acad9 (acyl-Coenzyme A dehydrogenase family, member 9): involved in, IEA; ISO
- Crat (carnitine acetyltransferase): involved in, ISS; IEA; ISO
- Ces1e (carboxylesterase 1E): involved in, ISO
- Crot (carnitine O-octanoyltransferase): involved in, IEA; ISO
- Ces1a (carboxylesterase 1A): involved in, ISO

Further genes annotated to more specific terms (13):
- Abhd2 (abhydrolase domain containing 2)
- Abhd3 (abhydrolase domain containing 3)
- Acot7 (acyl-CoA thioesterase 7)
- Cyp4a10 (cytochrome P450, family 4, subfamily a, polypeptide 10)
- Cyp4a12a (cytochrome P450, family 4, subfamily a, polypeptide 12a)
- Cyp4a12b (cytochrome P450, family 4, subfamily a, polypeptide 12B)
- Cyp4a14 (cytochrome P450, family 4, subfamily a, polypeptide 14)
- Cyp4a29 (cytochrome P450, family 4, subfamily a, polypeptide 29)
- Cyp4a30b (cytochrome P450, family 4, subfamily a, polypeptide 30b)
- Cyp4a31 (cytochrome P450, family 4, subfamily a, polypeptide 31)
- Cyp4a32 (cytochrome P450, family 4, subfamily a, polypeptide 32)
- Olah (oleoyl-ACP hydrolase)
- Oxsm (3-oxoacyl-ACP synthase, mitochondrial)
